Organism: Mus musculus
Source: miEAA, miRPathDB GO Molecular function mature

microRNAs (5):
mmu-miR-135a-5p, mmu-miR-713, mmu-miR-369-5p, mmu-miR-2861, mmu-miR-135b-5p

microRNA set: RNA polymerase II regulatory region DNA binding
